# PMC4201688-12864 2014 6557 MOESM3 ESM.xlsx-Liver-PPAR Signaling Pathway PPARA

Organism: Homo sapiens
Source: Enrichr library Rummagene transcription factors
Set type: gene sets mined from supplementary tables of open-access papers
Resource: https://rummagene.com/

Genes (38):
ACAA1, ACOX1, ADPGK, ALDH3A2, ANGPTL4, CBR1, CPT1A, CYP2J2, CYP2U1, CYP7A1, DLAT, EPHX2, FBP1, GGT1, GGT2P, GGT3P, GGTLC1, GGTLC2, GGTLC3, GPI, GPX1, GPX4, HKDC1, PCK1, PFKP,
PLA2G10, PLA2G12A, PLA2G12B, PLA2G3, PLA2G6, PLTP, PTGES, PTGES2, SLC27A1, SLC27A2, SORBS1, TBXAS1, TPI1

Study: PMC4201688
